Organism: Homo sapiens
Source: ChEA3 tissue library, pancreas
Content: genes co-expressed with the factor in samples of this tissue

Co-expressed genes (300):
KEL FRAT2 SOX11 TESK2 STK26 ARID3B SBK1 IGDCC3 PLCL1 FRAT1 AFF2 SP8 FREM2 FAM131B PURG LHFPL1 TRIM24 FIGNL2 AGO1 TXNDC16 YPEL4 AC104131.1 SMTNL2 SSC4D RCOR2
SINHCAF SNN ATF7IP ASH2L AGO4 AIF1L HOXA1 SLC7A3 TET1 SPSB4 PLAAT5 KHDRBS2 HIC2 AMOT RARB RAP2C RHOU TMEFF1 LIN7A MAP3K1 ISX CBX2 MEX3C PLEKHA8 GATA4
TUBB2B TGIF2 PRKAB2 GLYATL1 KDM6A ZBTB34 RASSF9 UBXN7 KLHL13 SHD NIPSNAP1 ZBTB39 GPC2 CGNL1 CECR2 VANGL2 PLPPR3 RAB11FIP4 ZNF286A EMID1 JARID2 COL4A5 AUTS2 DPYSL5 NAP1L1
CRISPLD1 TLCD4 H4C6 TMEM178A ADAMTS19 FOXA1 PRTG ACSS3 MSANTD3-TMEFF1 DUSP22 ART5 NATD1 ACVR2B NLGN4X SNAI3 GPBAR1 TMSB15A KDM5B MVB12B PRKX DCP2 MEX3A LAMA1 SALL1 IGF2BP1
MYCN FAM171A2 QKI VRTN EPSTI1 SERPINF2 CCDC117 WASF3 ARID3A CDYL POU3F4 RAB3D L3MBTL3 FBN3 OIT3 RP11-344E13.1 FOXO4 H1-3 MARCKS CTPS2 CLDN19 C5 PLEKHO1 NR6A1 GFRA1
PREX2 IGLON5 PARD6G CALM3 H4C11 COL26A1 GAL3ST3 LIN28B ADGRL3 MBTD1 CDKAL1 HYCC1 LRRN1 H3C11 SMARCC1 PCDHB2 VWCE SLC35D2 DLL1 MSI1 TYRO3 SLITRK2 TSPAN18 H2BC10 N4BP2
ADD3 LLGL1 SLCO4C1 TSPAN6 MAF QPRT HEPH UXS1 PCDH19 EPHA6 H2BC7 REST NREP IGF2 ITM2A H2AC8 TUBB4A STRADB GPR160 SOX21 PABPC4L CELF2 PCDHGB4 COL4A6 APAF1
HHEX LRRC4B HEY2 DPY19L3 PIK3R1 SMIM10L2A TEAD2 KALRN UTRN RAB8B FZD2 EPB41 AP1S2 H2AC21 GUCA1A IRF8 UBE2Q2 LCP1 H2AC17 BMP2K ZMYM3 SVOPL CRABP1 COP1 DCAF12
CEBPA CRACD ARHGAP42P2 MTTP RELL1 NCK2 MACROH2A2 H2BC9 RASSF2 PRKCQ IGFBP2 SPMIP5 ZNF740 YPEL1 NME8 NRXN3 SOX2 HOXA4 H2AC14 RAD1P2 DGKK ARMC3 DIPK2A DUSP9 BCL7A
GPR50 APOE MGAM MOB1A C1orf115 FZD7 RIPOR2 HNRNPLL PPP1R3B LIFR DTHD1 PDE11A GCA ADAMTS7 RPRM RP11-350D17.3 CCL14 NEFL H3C7 H2AC7 C19orf38 RBM46 CD244 CAVIN4 RUBCNL
AMHR2 CCDC69 CD5L APOA1 LILRA1 SAXO6 LRCH2 SERPINA11 CLDN6 ELAPOR2 SMO AC079325.6 MFAP2 ZFP36L2 CEP192 DOCK8 RP11-641D5.1 AL078584.1 TET3 L1TD1 PHOSPHO1 RP11-849F2.7 CALHM6 GYPC NKG7
RP11-231C18.3 UGT3A1 FGFBP2 H2BC13 DSC2 GZMB SNX30 ELF1 PMEL AIF1 SERPINF1 HES5 PTPN5 PCDHB5 PCYT1B LRCH1 GLDC PLCD1 ATF7IP2 MBNL3 AMER1 CX3CR1 FAM181A WDR49 HNRNPA1

Transcription factor: MYCL (MYCL proto-oncogene, bHLH transcription factor)
